# zinc homeostasis variant

Organism: Caenorhabditis elegans
Source: WormBase phenotype annotations

Variations in the regulation of levels, transport, and metabolism of zinc ions within an organism compared to control.

Genes whose perturbation gives this phenotype (3):
- sur-7 (SUppressor of activated let-60 Ras): (allele) WBPaper00033166
- cdf-1 (Cation diffusion facilitator family protein 1;Zinc transporter 1): (allele) WBPaper00033166
- cdf-2 (Cation efflux protein cytoplasmic domain-containing protein): (allele) WBPaper00033166

Further genes annotated to more specific terms (3):
glo-1 glo-3 pgp-2

Identifier: WBPhenotype:0001849
Parent terms: is a metal homeostasis variant
Child terms with annotated genes: endogenous zinc levels reduced (4); hypersensitive to zinc deficiency (3)
